GO term: mRNA transcription
Species: Mus musculus
Database: Gene Ontology annotations
Description: The cellular synthesis of messenger RNA (mRNA) from a DNA template.
Identifier: GO:0009299
Synonyms: cellular mRNA transcription
Parent terms: is a DNA-templated transcription; is a mRNA metabolic process
Child terms with annotated genes: mRNA transcription by RNA polymerase II (49)
Aspect: biological process
Evidence codes: IEA electronic annotation; ISO sequence orthology; ISS sequence or structural similarity

Genes annotated directly (5):
- Ddx5 (DEAD box helicase 5): involved in, ISO
- Ereg (epiregulin): involved in, ISS; IEA; ISO
- Hipk3 (homeodomain interacting protein kinase 3): involved in, IEA; ISO
- Irf3 (interferon regulatory factor 3): involved in, ISO
- Trp53 (transformation related protein 53): involved in, IEA; ISO

Genes annotated directly: acts upstream of or within, ISO (7):
Tbk1, Traf6, Mavs, Trim25, Traf3, Ifih1, Rigi

Further genes annotated to more specific terms (49):
Anxa2 Ap3b1 Atf2 Atf4 C5ar1 Creb1 Enpp1 Flna Foxe3 Hltf Med1 Ncbp1 Ncbp2 Ncbp3 Ncoa1 Ncoa2 Nfkbiz Nr1h2 Nr1h3 Polr2a Pparg Rara Rxra Rxrb S100a10
Sp1 Srebf1 Stat3 Taf1 Taf10 Taf11 Taf12 Taf13 Taf2 Taf3 Taf4 Taf4b Taf5 Taf6 Taf7 Taf8 Taf9 Tbp Tfcp2 Thra Thrb Vdr Zbtb1 Zic3
